Term: Beckwith-Wiedemann syndrome
Species: Homo sapiens
Database: DISEASES (Jensen lab), knowledge channel; confidence from 1 to 5
Description: A syndrome characterized by overgrowth (macrosomia), an increased risk of childhood cancer and congenital malformations.
Identifier: DOID:5572
Synonyms: AUTOSOMAL DOMINANT KCNQ1-RELATED DISEASE; BWS; EMG Syndrome; EMG Syndromes; Exomphalos-Macroglossia-Gigantism Syndrome; KCNQ1-RELATED CONDITION
Parent terms: is a chromosomal disease; is a syndrome; is a Multiple Abnormalities

Genes annotated directly: confidence 5, MedlinePlus (4):
CDKN1C H19 IGF2 KCNQ1OT1
